# ETS2 (ETS proto-oncogene 2, transcription factor)

Organism: Homo sapiens
Source: ChEA3 tissue library, liver
Content: genes co-expressed with the factor in samples of this tissue

Co-expressed genes (300):
TRIB1, SDC4, GADD45B, IL4R, PXDC1, MCL1, RND1, CSRNP1, VNN3P, ZBTB21, KLF11, ATF3, GK, IL1RN, NFIL3, GAREM1, TCIM, FAM110C, CDC37L1, SOCS6, AGTR1, DHODH, MBNL2, SERPINB8, GPAT3,
BHLHE40, PLPP3, SOCS2, DUSP16, WEE1, KDSR, SOWAHC, TSC22D2, PCK1, BCL3, BLNK, HOOK1, LONRF3, ARL5B, SCML1, RFFL, YPEL2, ERLIN1, MAP3K14, GOT1, CXCL2, ALAS1, PLSCR4, C9orf72, RCAN1,
BTBD19, RETREG1, NCOA7, LPO, MT1JP, EDNRB, TRMT11, ZCCHC2, PNRC1, ZSWIM6, IGFBP1, PITPNB, EPB41L4B, GCH1, FOXO1, ABLIM3, SOCS3, C4BPB, SLC23A2, DEPDC7, PTPN3, CCDC71L, BCO2, SLC30A1, SLC38A2,
KLF10, N4BP2L1, SALL1, SGMS2, TMPRSS2, LURAP1L, RNF152, KLHL15, MICU3, DUSP6, LPIN2, PHLDA1, CREM, DTX1, MYOM1, MASP1, SLC7A2, NSUN6, RND3, GRAMD4, CPN1, CREB3L3, PLPP6, RPRD1B, CP,
NAMPT, GREM2, ERN1, C8B, CYP2B6, HES1, PPARGC1A, TRIM15, CD14, CD302, NADK2, RASGEF1B, SLC25A28, FRMD4B, VNN1, DUSP10, IFNAR1, ABCA8, HGF, CLPX, KLF9, ZC3H12A, IL1R1, SLC22A10, GBP1,
RIPK4, PELI1, MIDEAS, INHBB, RHOB, RALGDS, PLIN2, NOCT, G6PC1, UBALD1, CYP3A5, SLC13A5, TBX15, CFH, HAL, LRG1, ITIH3, SPATA6L, SULT2A1, RGPD2, NR5A2, CFHR3, RP11-278L15.6, AADAC, ITIH4,
FST, HPS5, CCL2, RP5-966M1.6, C8A, CRPP1, F9, IGF1, NRG1, NR1H4, OTUD4, PPTC7, C6, NFE2L2, KLF6, CRCP, FAM20A, ELL2, SLC17A2, RAB27A, PTP4A1, EVA1A, PRKAA1, TNFSF14, NNMT,
TAPT1, DNAJC12, ZC2HC1C, IL15RA, MBL2, STAT3, SPIDR, MMAA, HS3ST3B1, GYS2, PPP1R15B, PPP2R1B, CFHR2, KMO, SNIP1, SLC25A27, C9, PANK1, KIAA1217, GCLM, A1CF, MTUS1, H6PD, SLC22A3, ABCA9,
CPT1A, SPATA13, PAH, TBC1D8, GOLPH3, SLC19A2, ITGA1, GLT1D1, FEM1C, C1S, CPEB4, CYP21A1P, CYP21A2, SERPINA11, IBTK, SLC25A25, ECM2, LARP1B, PTPRH, PRR18, AQP7, MTND4P20, ABCC2, SERPING1, ENPEP,
NRBF2, CCNT2, CASP4, GCKR, SIAH1, SHB, SLCO1B1, PLIN4, EGR2, GDA, ARHGEF26, NR1D1, CYP2C9, FMO5, MYO1B, COLEC10, CCDC50, HLF, SUCLG2, RTL5, ACOX1, LBP, G0S2, SORL1, ACSL1,
SLC17A1, TGIF1, LRCH1, KIAA1671, PUS10, GADD45A, ADAMTS1, NKIRAS1, UNC5CL, PDZRN4, FNDC4, RUFY3, CFL2, RP11-235E17.5, RNFT1, LDLR, SLC25A47, LARP4, MTND4P19, NBPF8, ALDOB, VMP1, SHFL, PROX1, PPP2CB,
NR4A1, MAT1A, WDR72, PLIN5, EGR1, GPRIN3, CHRD, GADD45G, RIDA, HP, LEPR, CISH, HNMT, ASPA, GC, ARK2C, CXCL12, ADAMTS13, FBP1, CPN2, CPEB3, APCS, ST3GAL6, GLRX, MPC1
